Organism: Homo sapiens
Source: Enrichr library DisGeNET
Set type: genes associated with a disease
Resource: https://www.disgenet.org

Genes (9):
KRT20 CD55 UMOD INVS CCR6 WDR19 MS4A1 DVL1 HNF1B

Gene list: Chronic interstitial nephritis
